GO term: monosaccharide transmembrane transport
Species: Caenorhabditis elegans
Database: Gene Ontology annotations
Description: The process in which a monosaccharide is transported across a lipid bilayer, from one side of a membrane to the other. Monosaccharides are the simplest carbohydrates; they are polyhydric alcohols containing either an aldehyde or a keto group and between three to ten or more carbon atoms. They form the constitutional repeating units of oligo- and polysaccharides.
Identifier: GO:0015749
Parent terms: is a carbohydrate transmembrane transport
Child terms with annotated genes: hexose transmembrane transport (22)
Aspect: biological process
Evidence codes: IBA biological aspect of ancestor

Genes annotated directly: involved in, IBA (22):
- C03B1.13 (Major facilitator superfamily (MFS) profile domain-containing protein)
- C03B1.7 (uncharacterized protein)
- C35A11.4 (Major facilitator superfamily (MFS) profile domain-containing protein)
- F11D5.5 (MFS domain-containing protein)
- F11D5.7 (Major facilitator superfamily (MFS) profile domain-containing protein)
- F13B12.2 (Major facilitator superfamily (MFS) profile domain-containing protein)
- F48E3.2 (Major facilitator superfamily (MFS) profile domain-containing protein)
- F53H8.3 (Major facilitator superfamily (MFS) profile domain-containing protein)
- fdgt-1 (Facilitated glucose transporter protein 1)
- fdgt-2 (Major facilitator superfamily (MFS) profile domain-containing protein)
- K08F9.1 (Major facilitator superfamily (MFS) profile domain-containing protein)
- K08H10.6 (Major facilitator superfamily (MFS) profile domain-containing protein)
- K09C4.1 (MFS domain-containing protein;Major facilitator superfamily (MFS) profile domain-containing protein)
- K09C4.4 (Major facilitator superfamily (MFS) profile domain-containing protein)
- K09C4.5 (Major facilitator superfamily (MFS) profile domain-containing protein)
- R09B5.11 (Facilitated glucose transporter homolog)
- slcf-2 (Major facilitator superfamily (MFS) profile domain-containing protein)
- Y37A1A.3 (Major facilitator superfamily (MFS) profile domain-containing protein)
- Y39B6A.41 (Major facilitator superfamily (MFS) profile domain-containing protein)
- Y39E4B.5 (Major facilitator superfamily (MFS) profile domain-containing protein)
- Y61A9LA.1 (Major facilitator superfamily (MFS) profile domain-containing protein)
- ZK829.9 (Major facilitator superfamily (MFS) profile domain-containing protein)
